# Conventional dendritic cell(cDC), Kidney

Organism: Homo sapiens
Source: CellMarker 2.0
Tissue: Kidney
Condition: normal

Marker genes (1):
- ITGAX (integrin subunit alpha X): experiment (PMID 33659005)

Cell Ontology: CL:0000990
Papers: A Novel Inflammatory Dendritic Cell That Is Abundant and Contiguous to T Cells in the Kidneys of Patients With Lupus Nephritis. Frontiers in immunology 2021 (PMID 33659005)
